DACH2 (dachshund family transcription factor 2)
Homo sapiens, ChEA3 tissue library, endocrine glands

Content: genes co-expressed with the factor in samples of this tissue

Co-expressed genes (300):
RP1-296G17.3, CTRL, RP11-208P4.1, CHIAP2, LCTL, HYAL1, B3GNT6, FLYWCH2, FUT2, RP11-815N9.2, PCDH11Y, RPL37P2, GLUD2, CSTL1, MDP1, PSME2P2, ACP7, RP11-531F16.3, SMUG1, ZSCAN2, PLAAT4, NPDC1, ADORA2A, TBCB, RPS10P2,
C8orf82, SPAG8, BTF3P2, PTMAP4, OR51E2, NICOL1, GIPR, DUSP23, ZCCHC10, PTGER1, AC073264.10, ACTR3B, GPX1P1, DTNBP1, AP000344.4, AC000089.3, CATSPERG, CDC42P6, RP11-58K22.2, MRPL55, SEM1, NLRP12, RPL5P22, AC007318.5, PDCD5,
PTPN6, RBMXP2, HNRNPUP1, ABC7-42404400C24.1, SPAG11B, RPS11P1, RP11-718B12.1, SUMO2P3, RP11-428O23.1, OR1N2, CH17-8C20.4, RP11-343B5.1, FAM86B3P, RP11-157L3.11, RP11-104C4.6, GLYAT, FAM221B, RNF222, MASP2, C1orf56, RP11-87C12.2, LGALS9C, TRIM31, TIMD4, SEPTIN14,
PARVB, RP11-669B18.1, AC011380.8, AC011530.4, C11orf24, RPL7P32, CHRDL2, TIPIN, TCHP, HIGD2A, NDUFV2P1, AC092610.12, DHRS4L2, USHBP1, RP11-378G13.2, WDR13, GPX1P2, BOLA3, RPL7AP34, CHCHD2P9, SFR1, CCDC137, RPL5P8, NDUFB7, PTPN5,
FDXACB1, CTD-2331H12.8, LIPT1, CTD-2290C23.1, RP11-613M10.9, SEC14L5, CCDC74BP1, ATP5F1AP2, RP11-597D13.7, DHRS4, CLEC3A, PADI4, LIMD2, NSG1, XKR9, SPATA2P1, RP11-288E14.2, PCDHB13, NAP1L6P, ASB18, UQCRC1, MAMSTR, AC009299.4, DCDC1, CTD-2568A17.1,
RPSAP36, BRDT, PABPC3, RP1-217P22.2, NDUFB3, RP11-542C16.2, CYB5D2, RNF208, RP11-108M9.5, PCDHGB8P, DPF1, IFI27, ANKS4B, FAAP24, NDP, BRMS1, LGALS9, NPM1P27, COA8, CPLX4, PNLIPP1, RNFT1, ACOT1, FBXW10, BGLAP,
CDNF, DNAJC17, USP29, FDXR, PITPNB, FABP3, RPL15P2, CWF19L1, NDUFS2, TCF21, CHLSN, TAF10, NCOA5, SGK3, COA6, PABIR3, PSMB3, TMEM256-PLSCR3, ZNF790, RP11-216N14.7, HEPHL1, GSDMA, SPAG16, BMS1P17, LGMNP1,
FRMPD1, CLEC7A, MTCO1P18, MTCYBP18, APOBEC3F, RPS16P9, ETFBKMT, MRM3, CRTAM, AP000281.1, AMER3, GABRG3, ESS2, SFXN3, SH3BGRL3, PRF1, FOXRED1, BRF2, TMEM35A, HSPD1P2, SARNP, TMEM150B, CGAS, RPL29P12, LRRD1,
MTND4P26, SLC7A13, ZNF726, RMDN1, FOXO6, SCTR, DFFB, FAM110D, LRRC74B, HSH2D, TCEA3, MATK, UBE2L5, UROS, NOS2, ATCAY, PNPLA1, RPL15P3, NIPAL2, MED15, RP1-40G4P.1, SNRPD3, COX16, RP11-193H5.8, CEP15,
MTND1P15, GUSBP5, GHITM, RP11-484L7.2, CTD-2616J11.11, TIPE1, EGFL8, ANKRD62, RP11-193H5.7, FANCF, HMOX2, MTG1, RPL7AP26, RP11-361M4.1, GSDMC, RP11-455B2.9, C2orf78, IGLV3-15, CFC1B, RPL36P18, RP11-571F15.3, NLRP2B, CFC1, THA1P, HNRNPA1P26,
RP11-75L1.2, RP11-15J10.8, MAN2B2, SWSAP1, PHF7, CTD-2026D20.3, CSMD3, SPRED3, AC005722.4, MTCO1P15, NYAP2, RP11-546B8.1, RPL3P5, AC004158.1, DHFR2, OSR1, RPL7P8, TUBA4B, KDM4D, URGCP-MRPS24, ADRA1D, PACRG, H3C9P, ADCY2, SPRN,
UBAP1L, GGT6, MRPL53, FUNDC2P2, WDR81, NIM1K, MTHFD1P1, FRRS1L, GGNBP2, HRH4, SPDYE12, UQCRFS1P1, CLCN3P1, RP11-190G13.4, SETD6, PHACTR4, GRAMD1A, XKRX, ZDHHC19, NGDN, VIPAS39, FBXO24, ADARB1, HMGB1P10, RPSAP11
